Samarium (SAM)
Therapeutic Target Database, successful target



Drugs by highest clinical status
Approved: Samarium Sm-153 Lexidronam Pentasodium (modulator)
